Organism: Homo sapiens
Source: Enrichr library Orphanet Augmented 2021
Set type: genes associated with a disease
Resource: http://www.orphadata.org/

Genes (102):
ACRBP, ADGRE3, ADGRG3, AHSP, AIF1, ALAS2, BCL11A, BTK, C11orf21, C3orf86P, CA1, CD300LF, CEACAM3, CEACAM4, CFP, CLC, CLEC12A, CLEC1B, CMTM2, CR1, CR1L, CSF3R, CXCR1, CXCR2, CXCR2P1,
DEFA1, DEFA1B, DEFA3, DEFA4, DPEP2, EPB42, FCGR2A, FCGR3B, FCN1, FPR1, FPR2, GAPT, GATA1, GFI1B, GP9, GRAP2, GYPA, GYPB, HBA1, HBA2, HBB, HBD, HBG1, HBG2, HBM,
HBQ1, HBZ, HEMGN, IFIT1B, IKZF1, ITGA2B, KEL, KLF1, LGALS12, LILRA1, LILRA2, LILRA5, LRRC25, LST1, LY6G6F, LYL1, MCEMP1, MNDA, MPIG6B, MS4A3, MYL4, MYO1F, NFE2, NLRP12, OR2W3,
P2RX1, P2RY13, PADI4, PF4, PPBP, PRAM1, PRKCB, PROK2, RASGRP4, RETN, RGS18, RHAG, RNASE2, S100A12, SIGLEC10, SIGLEC5, SLC25A37, SLC4A1, SLFN14, SPI1, SPTA1, TAL1, TREML1, TREML2, TRIM58,
TSPAN32, TUBB1

Set: Hereditary persistence of fetal hemoglobin-sickle cell disease syndrome ORPHA:251380
